fumarate transport
Dictyostelium discoideum, Gene Ontology annotations

The directed movement of fumarate into, out of or within a cell, or between cells, by means of some agent such as a transporter or pore.

Identifier: GO:0015741
Parent terms: is a C4-dicarboxylate transport
Aspect: biological process
Evidence codes: IBA biological aspect of ancestor; ISS sequence or structural similarity

Genes annotated directly (1):
- mcfZ (mitochondrial substrate carrier family protein): acts upstream of or within, ISS | involved in, IBA
